CASD1 (Homo sapiens): relations recorded in curated interaction databases

CASD1 interacts with COX6B1 (BioGRID) [PMID 33961781]; ELAVL1 (BioGRID) [PMID 19322201]; NDUFB3 (BioGRID) [PMID 33961781]; PCAT1 (BioGRID) [PMID 31903119].